Relations of Homo sapiens AREG in curated interaction databases, through Pathway Commons

AREG interacts with ADCY9 (IntAct/BioGRID) [PMID 26186194, 28514442, 33961781]; APP (BioGRID) [PMID 21832049]; CCND3 (IntAct/BioGRID/HPRD) [PMID 11469683, 25241761]; CYSRT1 (IntAct/BioGRID) [PMID 32296183]; DNAAF10 (BioGRID) [PMID 23844004]; EGFR (IntAct/DIP/BioGRID/HPRD) [PMID 8663535, 10085134, 28988771]; FOXA1 (IntAct/BioGRID) [PMID 34591612]; ICAM1 (IntAct/BioGRID) [PMID 26186194, 28514442, 33961781]; KRTAP10-3 (BioGRID) [PMID 25416956]; KRTAP10-8 (IntAct/BioGRID) [PMID 32296183]; MMP9 (HPRD) [PMID 10389762]; NEURL4 (BioGRID) [PMID 26186194]; S100A2 (IntAct) [PMID 19740107]; S100A4 (IntAct) [PMID 19740107, 30083275]; S100A5 (IntAct) [PMID 19740107]; SNX11 (IntAct/BioGRID) [PMID 28514442, 33961781]; UBQLN4 (IntAct/BioGRID/HPRD) [PMID 16713569]; WT1 (HPRD) [PMID 10490105].